Organism: Homo sapiens
Source: Enrichr library HuBMAP ASCT plus B augmented w RNAseq Coexpression
Set type: marker genes of a cell type
Resource: https://hubmapconsortium.github.io/ccf-asct-reporter/

Genes (98):
VSTM4, PODN, ABCA8, C1R, ITGA8, GGT5, PRELP, OMD, COL3A1, ACVRL1, LRRC32, SGCA, COL15A1, SCN7A, LAMA4, OGN, C7, CD248, COL1A2, CLEC14A, CACNA1C, SYNPO2, CLEC3B, COX4I2, ABCA6,
DPT, SGCD, IGF1, LYVE1, PDGFRA, CCL14, TAGLN, POSTN, SLIT3, ITGA1, ABCA9, C1QTNF7, DCN, SFRP4, PDGFRB, CNN1, MFAP4, INMT, CD34, VCAM1, ADH1B, ANGPTL1, ITIH5, CASQ2, OLFML1,
VWF, A2M, FBLN5, PLN, ELN, LUM, MYOCD, PGM5, CCL21, ACTA2, ACTG2, SPARCL1, ADCY4, EMCN, CILP, PPP1R12B, FMOD, FILIP1L, ABI3BP, MGP, TMEM119, PLVAP, RHOJ, ADAM33, AQP1,
DES, COL6A3, ARHGEF15, BGN, ISLR, ADGRF5, C1QC, ASPN, CPXM2, FHL5, CRISPLD2, LMOD1, RAMP3, MYLK, COL14A1, ECM2, C1QB, TNS1, ADGRL4, C1S, MYH11, NOTCH4, ADAMTS2

Set: Bronchial Smooth Muscle Cell (id:76)
